# hemochromatosis type 5

Organism: Homo sapiens
Source: Rat Genome Database disease ontology annotations
Evidence codes: IAGP association of genotype and phenotype

A hemochromatosis that has material basis in heterozygous mutation in the FTH1 gene on chromosome 11q12.

Genes annotated directly (2):
- FTH1 (ferritin heavy chain 1): IAGP from OMIM
- TFR2 (transferrin receptor 2): IAGP from ClinVar PMID:28492532

Identifier: DOID:0111031
Synonyms: FTH1-associated iron overload; FTH1-related iron overload; HEREDITARY HEMOCHROMATOSIS TYPE 5; HFE5; iron overload, autosomal dominant
Parent terms: is a hemochromatosis
